# ns1

Organism: Homo sapiens
Source: Harmonizome dataset GeneRIF Biological Term Annotations
Set type: biological term
Association: gene-biological term associations from literature-supported statements describing functions of genes
Measurement: association by literature curation

Genes (58):
ADAR, ADIPOQ, C4B, CASP10, CASP3, CFH, CHUK, CRK, CRKL, CSNK2A1, CXCL10, DDX21, DHX9, DLG1, DRC4, FBL, GSK3B, HNRNPA2B1, HNRNPC, HSP90AA1, IFN1@, IFNB1, IKBKB, IRF3, ISG15,
JUN, LSM14A, MAGI1, MAPK8, MAVS, NCBP1, NFKB1, NOLC1, NR3C1, NUCLEOLIN, PARP10, PIAS3, PIK3R1, PIK3R2, PRKCH, PRKD3, PRKRA, PTPN11, RHOA, RIGI, RPA1, SCRIB, SMN1, SOCS1, SRC,
STAT2, STAT3, STAU1, SUMO1, TLR3, TP53, TRIM25, UBE2I
